# Uveitis

Organism: Homo sapiens
Source: Human Phenotype Ontology gene annotations

Inflammation of one or all portions of the uveal tract.

Genes with this phenotype in their diseases (42):
- TKT (transketolase): Transketolase deficiency (ORPHA:488618, frequent); transketolase deficiency (OMIM:617044, 2/5)
- ERCC6 (ERCC excision repair 6, chromatin remodeling factor): Cockayne syndrome type 1 (ORPHA:90321, occasional); Cockayne syndrome type 2 (ORPHA:90322, occasional)
- IRF4 (interferon regulatory factor 4): Whipple disease (ORPHA:3452, frequent)
- HLA-DRB1 (major histocompatibility complex, class II, DR beta 1): sarcoidosis (OMIM:181000); Vogt-Koyanagi-Harada disease (ORPHA:3437, frequent); Sarcoidosis (ORPHA:797, frequent)
- HLA-B (major histocompatibility complex, class I, B): Reactive arthritis (ORPHA:29207, occasional)
- ERCC1 (ERCC excision repair 1, endonuclease non-catalytic subunit): Cockayne syndrome type 2 (ORPHA:90322, occasional)
- MST1 (macrophage stimulating 1): Primary sclerosing cholangitis (ORPHA:171, very rare)
- BTNL2 (butyrophilin like 2): sarcoidosis, susceptibility to, 2 (OMIM:612387); Sarcoidosis (ORPHA:797, frequent)
- XIAP (X-linked inhibitor of apoptosis): X-linked lymphoproliferative disease due to XIAP deficiency (ORPHA:538934, occasional)
- DNASE1L3 (deoxyribonuclease 1L3): Hypocomplementemic urticarial vasculitis (ORPHA:36412, frequent)
- CHD6 (chromodomain helicase DNA binding protein 6): Hallermann-Streiff syndrome (ORPHA:2108, occasional)
- ERCC8 (ERCC excision repair 8, CSA ubiquitin ligase complex subunit): Cockayne syndrome type 1 (ORPHA:90321, occasional); Cockayne syndrome type 2 (ORPHA:90322, occasional)
- LRBA (LPS responsive beige-like anchor protein): combined immunodeficiency due to LRBA deficiency (OMIM:614700, 2/9)
- PTPN2 (protein tyrosine phosphatase non-receptor type 2): Oligoarticular juvenile idiopathic arthritis (ORPHA:85410, frequent); Rheumatoid factor-negative polyarticular juvenile idiopathic arthritis (ORPHA:85408, occasional)
- AIRE (autoimmune regulator): Autoimmune polyendocrinopathy type 1 (ORPHA:3453, occasional)
- ERCC4 (ERCC excision repair 4, endonuclease catalytic subunit): Cockayne syndrome type 1 (ORPHA:90321, occasional)
- IL2RB (interleukin 2 receptor subunit beta): Oligoarticular juvenile idiopathic arthritis (ORPHA:85410, frequent); Rheumatoid factor-negative polyarticular juvenile idiopathic arthritis (ORPHA:85408, occasional)
- FASLG (Fas ligand): Autoimmune lymphoproliferative syndrome (ORPHA:3261, very rare)
- NLRP3 (NLR family pyrin domain containing 3): CINCA syndrome (OMIM:607115, 2/6); Muckle-Wells syndrome (ORPHA:575, very frequent); CINCA syndrome (ORPHA:1451, very frequent); 1 more
- NOD2 (nucleotide binding oligomerization domain containing 2): Blau syndrome (OMIM:186580, 39/54)
- IKBKG (inhibitor of nuclear factor kappa B kinase regulatory subunit gamma): incontinentia pigmenti (OMIM:308300)
- STAT4 (signal transducer and activator of transcription 4): Oligoarticular juvenile idiopathic arthritis (ORPHA:85410, frequent); Rheumatoid factor-negative polyarticular juvenile idiopathic arthritis (ORPHA:85408, occasional)
- CD4 (CD4 molecule): Whipple disease (ORPHA:3452, frequent)
- CASP10 (caspase 10): Autoimmune lymphoproliferative syndrome (ORPHA:3261, very rare)
- GJA1 (gap junction protein alpha 1): oculodentodigital dysplasia (OMIM:164200, 8/8)
- CAPN5 (calpain 5): CAPN5-related vitreoretinopathy (OMIM:193235)
- MBTPS2 (membrane bound transcription factor peptidase, site 2): Ichthyosis follicularis-alopecia-photophobia syndrome (ORPHA:2273, occasional)
- ANKRD55 (ankyrin repeat domain 55): Oligoarticular juvenile idiopathic arthritis (ORPHA:85410, frequent); Rheumatoid factor-negative polyarticular juvenile idiopathic arthritis (ORPHA:85408, occasional)
- SEMA4D (semaphorin 4D): Primary sclerosing cholangitis (ORPHA:171, very rare)
- BLM (BLM RecQ like helicase): Bloom syndrome (ORPHA:125, occasional)
- PTPN22 (protein tyrosine phosphatase non-receptor type 22): Oligoarticular juvenile idiopathic arthritis (ORPHA:85410, frequent); Rheumatoid factor-negative polyarticular juvenile idiopathic arthritis (ORPHA:85408, occasional); Vogt-Koyanagi-Harada disease (ORPHA:3437, frequent)
- AP1S3 (adaptor related protein complex 1 subunit sigma 3): Generalized pustular psoriasis (ORPHA:247353, very rare)
- FAS (Fas cell surface death receptor): Autoimmune lymphoproliferative syndrome (ORPHA:3261, very rare); Vogt-Koyanagi-Harada disease (ORPHA:3437, frequent)
- TCF4 (transcription factor 4): Primary sclerosing cholangitis (ORPHA:171, very rare)
- IL2RA (interleukin 2 receptor subunit alpha): Oligoarticular juvenile idiopathic arthritis (ORPHA:85410, frequent); Rheumatoid factor-negative polyarticular juvenile idiopathic arthritis (ORPHA:85408, occasional)
- ATOH7 (atonal bHLH transcription factor 7): persistent hyperplastic primary vitreous, autosomal recessive (OMIM:221900, occasional)
- IL36RN (interleukin 36 receptor antagonist): Generalized pustular psoriasis (ORPHA:247353, very rare)
- TNFRSF1A (TNF receptor superfamily member 1A): Tumor necrosis factor receptor 1 associated periodic syndrome (ORPHA:32960, occasional)
- NLRP1 (NLR family pyrin domain containing 1): autoinflammation with arthritis and dyskeratosis (OMIM:617388, 1/3)
- CD27 (CD27 molecule): lymphoproliferative syndrome 2 (OMIM:615122, 4/17)
- GPR35 (G protein-coupled receptor 35): Primary sclerosing cholangitis (ORPHA:171, very rare)
- CD247 (CD247 molecule): Oligoarticular juvenile idiopathic arthritis (ORPHA:85410, frequent); Rheumatoid factor-negative polyarticular juvenile idiopathic arthritis (ORPHA:85408, occasional)

Genes in whose patients this phenotype was looked for and not seen (1):
- NOD2 : YAO SYNDROME (OMIM:617321, 0/22)

Further genes annotated to more specific terms (23):
TNFAIP3, IL6, IL12A-AS1, BCL10, UBAC2, IL12A, STUB1, MALT1, CCR1, IL10, MIF, VCAN, MEFV, IL23R, TLR4, IFNGR1, FOXP1, C4A, IGH, KLRC4, BIRC3, LACC1, ERAP1

Identifier: HP:0000554
Parent terms: is a Abnormal uvea morphology; is a Inflammatory abnormality of the eye
Child terms with annotated genes: Nongranulomatous uveitis (16); Panuveitis (16); Anterior uveitis (19); Posterior uveitis (6)
